GO term: multimeric ribonuclease P complex
Species: Mus musculus
Database: Gene Ontology annotations
Description: A ribonuclease P complex that generally contains a single RNA molecule and several protein molecules. Examples of this complex are found in Archaeal species.
Identifier: GO:0030681
Synonyms: multimeric RNase P complex
Parent terms: is a ribonuclease P complex
Child terms with annotated genes: nucleolar ribonuclease P complex (10)
Aspect: cellular component
Evidence codes: IBA biological aspect of ancestor; IEA electronic annotation; ISO sequence orthology; ISS sequence or structural similarity

Genes annotated directly (10):
- Rpp21 (ribonuclease P 21 subunit): part of, IEA; ISO
- Rpp30 (ribonuclease P/MRP 30 subunit): part of, IEA; ISO
- Pop7 (processing of precursor 7, ribonuclease P family, (S. cerevisiae)): part of, ISS; IEA; ISO
- Rpp14 (ribonuclease P 14 subunit): part of, ISS; IBA; IEA; ISO
- Rpp25 (ribonuclease P/MRP 25 subunit): part of, ISS; IEA; ISO
- Rpp38 (ribonuclease P/MRP 38 subunit): part of, ISS; IBA; ISO
- Pop1 (processing of precursor 1, ribonuclease P/MRP family, (S. cerevisiae)): part of, ISO
- Pop4 (processing of precursor 4, ribonuclease P/MRP family, (S. cerevisiae)): part of, ISS; IEA; ISO
- Rpp40 (ribonuclease P 40 subunit): part of, ISS; IBA; IEA; ISO
- Pop5 (processing of precursor 5, ribonuclease P/MRP family (S. cerevisiae)): part of, IBA; IEA; ISO
